Organism: Homo sapiens
Source: DisGeNET, all sources
Class: Finding

Score 0.1 to 0.3 (60):
ALPL, NKX3-2, RUNX2, COL2A1, COL11A1, COL11A2, CRMP1, SLC26A2, EVC, EZH2, FGFR3, FLNA, GLI3, GPX4, IHH, INPPL1, LBR, MYF5, NEK1, DDR2, ORC1, PTCH1, PTH1R, PTCH2, TRIP11,
KIAA0586, CUL7, KIAA0753, FIG4, SLC35D1, ORC6, C2CD3, IFT172, INTU, IFT81, PAM16, DYNC2LI1, SUFU, DYNC2I1, TRPV6, VAC14, IFT122, WDR35, IFT80, WDR19, TRPV4, PORCN, DDRGK1, ALG12, GNPTAB,
DYNC2H1, BBS10, TTC21B, RAB33B, DYNC2I2, IFT43, EVC2, CEP120, TAPT1, DYNLT2B

Disease: Short ribs
UMLS: C0426817
